Phenotype: abnormal embryo turning
Species: Mus musculus
Database: Mouse Genome Informatics, Mammalian Phenotype annotations of single-gene genotypes
Description: atypical axial rotation of the germ layers of the embryo during the primitive streak/early somite stage during which the curvature of the entire trunk region is normally reversed and the neural ectoderm moves to the convex region and the midgut region becomes located in the concave region
Identifier: MP:0001700
Synonyms: abnormal embryonic axial rotation; Abnormal Turning of Embryo
Parent terms: is a abnormal gastrulation
Child terms with annotated genes: incomplete embryo turning (68); failure of initiation of embryo turning (55); delayed embryo turning (24); abnormal direction of embryo turning (12)

Genes whose perturbation gives this phenotype (130):
- 4933427D14Rik (RIKEN cDNA 4933427D14 gene): 4933427D14Rik<tm1.1(KOMP)Vlcg>/4933427D14Rik<tm1.1(KOMP)Vlcg>
- Actr5 (ARP5 actin-related protein 5): Actr5<tm2b(EUCOMM)Wtsi>/Actr5<tm2b(EUCOMM)Wtsi>
- Aldh1a2 (aldehyde dehydrogenase family 1, subfamily A2): Aldh1a2<tm1Ipc>/Aldh1a2<tm1Ipc> PMID:10192400; Aldh1a2<grim>/Aldh1a2<grim> PMID:22319578
- Alg8 (ALG8 alpha-1,3-glucosyltransferase): Alg8<em1(IMPC)J>/Alg8<em1(IMPC)J>
- Ankmy2 (ankyrin repeat and MYND domain containing 2): Ankmy2<em1(IMPC)Bay>/Ankmy2<em1(IMPC)Bay>
- Arhgef7 (Rho guanine nucleotide exchange factor): Arhgef7<tm1Dprk>/Arhgef7<tm1Dprk> PMID:31402636
- Asf1a (anti-silencing function 1A histone chaperone): Asf1a<tm1b(KOMP)Wtsi>/Asf1a<+>
- Atp1b1 (ATPase, Na+/K+ transporting, beta 1 polypeptide): Atp1b1<em1(IMPC)Mbp>/Atp1b1<em1(IMPC)Mbp>
- Axin1 (axin 1): Axin1<tm3Cos>/Axin1<tm3Cos> PMID:19204372
- Bcor (BCL6 interacting corepressor): Bcor<Gt(P101H07)Wrst>/Y
- Bicc1 (BicC family RNA binding protein 1): Bicc1<em1(IMPC)Mbp>/Bicc1<em1(IMPC)Mbp>
- Bicral (BRD4 interacting chromatin remodeling complex associated protein like): Bicral<Gt(M019E03)Wrst>/Bicral<Gt(M019E03)Wrst>
- Bmp4 (bone morphogenetic protein 4): Bmp4<tm1b(EUCOMM)Hmgu>/Bmp4<tm1b(EUCOMM)Hmgu>
- Cars2 (cysteinyl-tRNA synthetase 2, mitochondrial): Cars2<em1(IMPC)Bay>/Cars2<em1(IMPC)Bay>
- Cdh2 (cadherin 2): Cdh2<tm1Hyn>/Cdh2<tm1Hyn> PMID:9015265
- Cdk8 (cyclin dependent kinase 8): Cdk8<tm1b(EUCOMM)Hmgu>/Cdk8<tm1b(EUCOMM)Hmgu>
- Cep41 (centrosomal protein 41): Cep41<Gt(AW0157)Wtsi>/Cep41<Gt(AW0157)Wtsi> PMID:22246503
- Cited2 (Cbp/p300-interacting transactivator, with Glu/Asp-rich carboxy-terminal domain, 2): Cited2<tm1Bha>/Cited2<tm1Bha> PMID:15475956
- Ckap5 (cytoskeleton associated protein 5): Ckap5<tm2b(EUCOMM)Hmgu>/Ckap5<+>
- Clcc1 (chloride channel CLIC-like 1): Clcc1<tm1b(KOMP)Mbp>/Clcc1<tm1b(KOMP)Mbp>
- Cmtr2 (cap methyltransferase 2): Cmtr2<tm1.1(KOMP)Vlcg>/Cmtr2<tm1.1(KOMP)Vlcg>
- Commd1 (COMM domain containing 1): Commd1<tm1Bvds>/Commd1<tm1Bvds> PMID:17371845
- Cpap (centrosome assembly and centriole elongation protein): Cpap<tm1d(EUCOMM)Wtsi>/Cpap<tm1d(EUCOMM)Wtsi> PMID:24706806
- Cripto (cripto, EGF-CFC family member): Cripto<tm1.1Gmin>/Cripto<tm1.1Gmin> PMID:18268105
- Csk (c-src tyrosine kinase): Csk<tm2b(EUCOMM)Hmgu>/Csk<tm2b(EUCOMM)Hmgu>
- Ctbp2 (C-terminal binding protein 2): Ctbp2<em1(IMPC)Bay>/Ctbp2<em1(IMPC)Bay>
- Dbn1 (drebrin 1): Dbn1<em2(IMPC)Mbp>/Dbn1<em2(IMPC)Mbp>
- Ddx6 (DEAD-box helicase 6): Ddx6<em1(IMPC)Mbp>/Ddx6<em1(IMPC)Mbp>
- Dennd1a (DENN domain containing 1A): Dennd1a<em1(IMPC)Mbp>/Dennd1a<em1(IMPC)Mbp>
- Dhx29 (DExH-box helicase 29): Dhx29<tm1.1(KOMP)Vlcg>/Dhx29<tm1.1(KOMP)Vlcg>
- Diaph3 (diaphanous related formin 3): Diaph3<tm1b(KOMP)Mbp>/Diaph3<tm1b(KOMP)Mbp>
- Disp1 (dispatched RND transporter family member 1): Disp1<tm1Pab>/Disp1<tm1Pab> PMID:12372301
- Dph1 (diphthamide biosynthesis 1): Dph1<tm2Bhr>/Dph1<tm2Bhr> PMID:14744934
- Dppa1 (developmental pluripotency associated 1): Dppa1<tm1b(KOMP)Wtsi>/Dppa1<+>
- Dsp (desmoplakin): Dsp<em1(IMPC)Mbp>/Dsp<em1(IMPC)Mbp>; Dsp<em1(IMPC)Mbp>/Dsp<+>
- Ehbp1 (EH domain binding protein 1): Ehbp1<em1(IMPC)J>/Ehbp1<em1(IMPC)J>
- Eloa (elongin A): Eloa<em1(IMPC)Mbp>/Eloa<em1(IMPC)Mbp>
- Faf2 (Fas associated factor family member 2): Faf2<em1(IMPC)Mbp>/Faf2<em1(IMPC)Mbp>
- Flt1 (FMS-like tyrosine kinase 1): Flt1<tm2Msh>/Flt1<tm2Msh> PMID:15601855
- G6pdx (glucose-6-phosphate dehydrogenase X-linked): G6pdx<tm1Luz>/Y PMID:12169625
- Gatad2a (GATA zinc finger domain containing 2A): Gatad2a<tm1Rnu>/Gatad2a<tm1Rnu> PMID:17565372
- Glmn (glomulin, FKBP associated protein): Glmn<em1(IMPC)Bay>/Glmn<em1(IMPC)Bay>
- Got2 (glutamatic-oxaloacetic transaminase 2, mitochondrial): Got2<em1(IMPC)Mbp>/Got2<em1(IMPC)Mbp>
- Greb1l (growth regulation by estrogen in breast cancer-like): Greb1l<em1(IMPC)J>/Greb1l<em1(IMPC)J>
- Hand1 (heart and neural crest derivatives expressed 1): Hand1<tm1Eno>/Hand1<tm1Eno> PMID:9500550; Hand1<tm2.1(Hand1)Abfi>/Hand1<tm2.1(Hand1)Abfi> PMID:20737509
- Hira (histone cell cycle regulator): Hira<tm1Pjs>/Hira<tm1Pjs> PMID:11884616
- Hus1 (HUS1 checkpoint clamp component): Hus1<tm1.1Rsw>/Hus1<tm1.1Rsw> PMID:15919177
- Hyls1 (HYLS1, centriolar and ciliogenesis associated): Hyls1<em1(IMPC)Tcp>/Hyls1<em1(IMPC)Tcp>
- Ift172 (intraflagellar transport 172): Ift172<tm2b(EUCOMM)Hmgu>/Ift172<tm2b(EUCOMM)Hmgu>
- Ift38 (intraflagellar transport 38): Cluap1<tm1a(KOMP)Wtsi>/Cluap1<tm1a(KOMP)Wtsi> PMID:23351563
- Ift43 (intraflagellar transport 43): Ift43<tm1b(EUCOMM)Hmgu>/Ift43<tm1b(EUCOMM)Hmgu>
- Ift52 (intraflagellar transport 52): Ift52<em1(IMPC)Bay>/Ift52<em1(IMPC)Bay>; Ift52<em1(IMPC)Bay>/Ift52<+>
- Ift54 (intraflagellar transport 54): Traf3ip1<em1(IMPC)Bay>/Traf3ip1<em1(IMPC)Bay>
- Ift88 (intraflagellar transport 88): Ift88<tm1.1(KOMP)Vlcg>/Ift88<tm1.1(KOMP)Vlcg>
- Ints10 (integrator complex subunit 10): Ints10<tm1b(KOMP)Wtsi>/Ints10<tm1b(KOMP)Wtsi>
- Ipo9 (importin 9): Ipo9<em1(IMPC)Bay>/Ipo9<em1(IMPC)Bay>
- Isyna1 (myo-inositol 1-phosphate synthase A1): Isyna1<em1(IMPC)Bay>/Isyna1<em1(IMPC)Bay>
- Junb (jun B proto-oncogene, AP-1 transcription factor subunit): Junb<tm1b(EUCOMM)Hmgu>/Junb<tm1b(EUCOMM)Hmgu>
- Kdm8 (lysine (K)-specific demethylase 8): Kdm8<Gt(AZ0518)Wtsi>/Kdm8<Gt(AZ0518)Wtsi> PMID:22402282
- Kif3a (kinesin family member 3A): Kif3a<tm1Gsn>/Kif3a<tm1Gsn> PMID:10220415; Kif3a<tm1Gsn>/Kif3a<+> PMID:10220415
- Kif5b (kinesin family member 5B): Kif5b<tm1Noh>/Kif5b<tm1Noh> PMID:9657148
- Kmt2b (lysine (K)-specific methyltransferase 2B): Kmt2b<Gena263>/Kmt2b<Gena263> PMID:23826075
- Krit1 (KRIT1, ankyrin repeat containing): Krit1<tm1.1(KOMP)Vlcg>/Krit1<tm1.1(KOMP)Vlcg>
- Mdh2 (malate dehydrogenase 2, NAD (mitochondrial)): Mdh2<em1(IMPC)Bay>/Mdh2<em1(IMPC)Bay>
- Mks1 (MKS transition zone complex subunit 1): Mks1<tm1a(EUCOMM)Wtsi>/Mks1<tm1a(EUCOMM)Wtsi> PMID:23454480
- Mmachc (methylmalonic aciduria cblC type, with homocystinuria): Mmachc<tm1.1(NCOM)Mfgc>/Mmachc<tm1.1(NCOM)Mfgc> PMID:32941884; Mmachc<em1.1Poche>/Mmachc<em1.1Poche> PMID:32941884
- Mthfd1l (methylenetetrahydrofolate dehydrogenase (NADP+ dependent) 1-like): Mthfd1l<tm1b(EUCOMM)Wtsi>/Mthfd1l<tm1b(EUCOMM)Wtsi> PMID:23267094
- Myc (Myc proto-oncogene, bHLH transcription factor): Myc<tm1Brd>/Myc<tm1Brd> PMID:8458579
- Myrf (myelin regulatory factor): Myrf<em1(IMPC)Bay>/Myrf<em1(IMPC)Bay>
- Nadk2 (NAD kinase 2, mitochondrial): Nadk2<em1(IMPC)J>/Nadk2<em1(IMPC)J>
- Ndufb5 (NADH:ubiquinone oxidoreductase subunit B5): Ndufb5<em1(IMPC)Bay>/Ndufb5<em1(IMPC)Bay>
- Ndufs7 (NADH:ubiquinone oxidoreductase core subunit S7): Ndufs7<tm1b(EUCOMM)Hmgu>/Ndufs7<+>
- Nodal (nodal growth differentiation factor): Nodal<tm1Mku>/Nodal<tm1.1Mku> PMID:11311163
- Nog (noggin): Nog<em1(IMPC)Mbp>/Nog<em1(IMPC)Mbp>
- Nphp3 (nephronophthisis 3 (adolescent)): Nphp3<tm1Cbe>/Nphp3<tm1Cbe> PMID:18371931
- Nr6a1 (nuclear receptor subfamily 6, group A, member 1): Nr6a1<tm1b(EUCOMM)Wtsi>/Nr6a1<tm1b(EUCOMM)Wtsi>
- Nsmce2 (NSE2/MMS21 homolog, SMC5-SMC6 complex SUMO ligase): Nsmce2<em1(IMPC)Bay>/Nsmce2<em1(IMPC)Bay>; Nsmce2<em1(IMPC)Bay>/Nsmce2<+>
- Opa1 (OPA1, mitochondrial dynamin like GTPase): Opa1<Q285X>/Opa1<Q285X> PMID:17428816; Opa1<em1(IMPC)Bay>/Opa1<em1(IMPC)Bay>
- Otud5 (OTU domain containing 5): Otud5<Gt(A021B07)Wrst>/Y
- Ovol2 (ovo like zinc finger 2): Ovol2<tm1Xdai>/Ovol2<tm1Xdai> PMID:16423343
- Pabir1 (PP2A A alpha (PPP2R1A) and B55A (PPP2R2A) interacting phosphatase regulator 1): Pabir1<em2Yhua>/Pabir1<+> PMID:36715298
- Pcgf1 (polycomb group ring finger 1): Pcgf1<tm1.1(KOMP)Vlcg>/Pcgf1<tm1.1(KOMP)Vlcg>
- Pcnp (PEST proteolytic signal containing nuclear protein): Pcnp<em1(IMPC)Mbp>/Pcnp<em1(IMPC)Mbp>
- Pdhb (pyruvate dehydrogenase (lipoamide) beta): Pdhb<em1(IMPC)Bay>/Pdhb<em1(IMPC)Bay>
- Phgdh (3-phosphoglycerate dehydrogenase): Phgdh<tm1b(KOMP)Wtsi>/Phgdh<tm1b(KOMP)Wtsi>
- Pibf1 (progesterone immunomodulatory binding factor 1): Pibf1<tm1.1(KOMP)Vlcg>/Pibf1<tm1.1(KOMP)Vlcg>
- Pigq (phosphatidylinositol glycan anchor biosynthesis, class Q): Pigq<tm2b(EUCOMM)Wtsi>/Pigq<tm2b(EUCOMM)Wtsi>
- Pitx2 (paired-like homeodomain transcription factor 2): Pitx2<tm1.1Dmm>/Pitx2<tm2Sac> PMID:21898763; Pitx2<tm1.1Dmm>/Pitx2<tm1.1Dmm> PMID:21898763
- Pkn2 (protein kinase N2): Pkn2<tm1a(KOMP)Wtsi>/Pkn2<tm1a(KOMP)Wtsi> PMID:26774483
- Plpp3 (phospholipid phosphatase 3): Plpp3<tm1Stw>/Plpp3<tm1Stw> PMID:12925589; Plpp3<tm3.1Stw>/Plpp3<tm3.1Stw> PMID:17610274
- Pole2 (polymerase (DNA directed), epsilon 2 (p59 subunit)): Pole2<em1(IMPC)Mbp>/Pole2<+>
- Ppp1r35 (protein phosphatase 1, regulatory subunit 35): Ppp1r35<tm1.1(KOMP)Vlcg>/Ppp1r35<tm1.1(KOMP)Vlcg>
- Psmg1 (proteasome (prosome, macropain) assembly chaperone 1): Psmg1<tm1b(KOMP)Wtsi>/Psmg1<+>
- Rad1 (RAD1 checkpoint DNA exonuclease): Rad1<tm1b(KOMP)Wtsi>/Rad1<+>
- Rad51d (RAD51 paralog D): Rad51d<tm1Jcs>/Rad51d<tm1Jcs> PMID:10705376
- Rad9a (RAD9 checkpoint clamp component A): Rad9a<tm1.1(KOMP)Wtsi>/Rad9a<tm1.1(KOMP)Wtsi> PMID:27671873
- Rbbp7 (retinoblastoma binding protein 7, chromatin remodeling factor): Rbbp7<Gt(Q017B06)Wrst>/Y
- Rdh10 (retinol dehydrogenase 10 (all-trans)): Rdh10<tm1a(KOMP)Wtsi>/Rdh10<tm1a(KOMP)Wtsi> PMID:22319578; Rdh10<tm1d(KOMP)Wtsi>/Rdh10<tm1d(KOMP)Wtsi> PMID:22319578
- Rfc1 (replication factor C (activator 1) 1): Rfc1<tm1b(KOMP)Mbp>/Rfc1<+>
- Rgl1 (ral guanine nucleotide dissociation stimulator,-like 1): Rgl1<em1(IMPC)Mbp>/Rgl1<em1(IMPC)Mbp>
- Romo1 (reactive oxygen species modulator 1): Romo1<em1(IMPC)Kmpc>/Romo1<em1(IMPC)Kmpc>
- Rttn (rotatin): Rttn<Gt(pGT1.8geo)7Pgr>/Rttn<Gt(pGT1.8geo)7Pgr> PMID:11900971
- Sass6 (SAS-6 centriolar assembly protein): Sass6<em1(IMPC)Bay>/Sass6<em1(IMPC)Bay>
- Sfmbt2 (Scm-like with four mbt domains 2): Sfmbt2<em1(IMPC)Mbp>/Sfmbt2<em1(IMPC)Mbp>
- Slc30a9 (solute carrier family 30 (zinc transporter), member 9): Slc30a9<em1(IMPC)Bay>/Slc30a9<em1(IMPC)Bay>
- Smad1 (SMAD family member 1): Smad1<tm1Sor>/Smad1<tm1Sor> PMID:15198985
- Smad5 (SMAD family member 5): Smad5<tm1Zuk>/Smad5<tm1Zuk> PMID:10079226
- Smo (smoothened, frizzled class receptor): Smo<tm1.1Pab>/Smo<tm1.1Pab> PMID:12372301; Smo<tm1Amc>/Smo<tm1Amc> PMID:17881493; Smo<tm1b(KOMP)Wtsi>/Smo<tm1b(KOMP)Wtsi>
- Sox17 (SRY (sex determining region Y)-box 17): Sox17<tm1Sjm>/Sox17<tm1Sjm> PMID:17655922
- Sp2 (Sp2 transcription factor): Sp2<tm1.2Sus>/Sp2<tm1.2Sus> PMID:20221402
- Srd5a3 (steroid 5 alpha-reductase 3): Srd5a3<tm1b(EUCOMM)Wtsi>/Srd5a3<tm1b(EUCOMM)Wtsi>
- Stk11 (serine/threonine kinase 11): Stk11<tm1Tpm>/Stk11<tm1Tpm> PMID:11509733
- Strap (serine/threonine kinase receptor associated protein): Strap<Gt(ROSA)71Sor>/Strap<Gt(ROSA)71Sor> PMID:14981515
- Tbx20 (T-box 20): Tbx20<em1(IMPC)Mbp>/Tbx20<em1(IMPC)Mbp>
- Tdg (thymine DNA glycosylase): Tdg<tm2.1Abc>/Tdg<tm2.1Abc> PMID:21722948
- Tead1 (TEA domain family member 1): Tead1<tm1b(KOMP)Wtsi>/Tead1<tm1b(KOMP)Wtsi>
- Tedc2 (tubulin epsilon and delta complex 2): Tedc2<em1(IMPC)J>/Tedc2<em1(IMPC)J>
- Tgds (TDP-glucose 4,6-dehydratase): Tgds<em1(IMPC)Mbp>/Tgds<em1(IMPC)Mbp>
- Tlk2 (tousled-like kinase 2 (Arabidopsis)): Tlk2<em1(IMPC)Bay>/Tlk2<em1(IMPC)Bay>
- Tmed2 (transmembrane p24 trafficking protein 2): Tmed2<99J>/Tmed2<99J> PMID:20178780
- Tmem70 (transmembrane protein 70): Tmem70<em2(IMPC)Bay>/Tmem70<+>; Tmem70<em2(IMPC)Bay>/Tmem70<em2(IMPC)Bay>
- Trim28 (tripartite motif-containing 28): Trim28<tm1Fca>/Trim28<tm1Fca> PMID:21163256
- Ubtf (upstream binding transcription factor, RNA polymerase I): Ubtf<em1(IMPC)Mbp>/Ubtf<+>
- Uggt1 (UDP-glucose glycoprotein glucosyltransferase 1): Uggt1<em1(IMPC)Mbp>/Uggt1<em1(IMPC)Mbp>
- Uqcc3 (ubiquinol-cytochrome c reductase complex assembly factor 3): Uqcc3<em1(IMPC)Bay>/Uqcc3<em1(IMPC)Bay>
- Vangl2 (VANGL planar cell polarity 2): Vangl2<Lp>/Vangl2<Lp> PMID:14039372
- Vcan (versican): Vcan<em2(IMPC)Mbp>/Vcan<em2(IMPC)Mbp>
- Vps54 (VPS54 GARP complex subunit): Vps54<em1(IMPC)Bay>/Vps54<+>
- Zic3 (zinc finger protein of the cerebellum 3): Zic3<tm1Bca>/Zic3<tm1Bca> PMID:11959836; Zic3<tm1Bca>/Y PMID:11959836; Zic3<tm1Bca>/Zic3<+> PMID:11959836
- Zmym2 (zinc finger, MYM-type 2): Zmym2<em1(IMPC)Bay>/Zmym2<em1(IMPC)Bay>; Zmym2<em1(IMPC)J>/Zmym2<em1(IMPC)J>

Further genes annotated to more specific terms (120):
Hgs Ptpn11 Cyp26a1 Cubn Dhx30 Has2 Ttbk2 Itga5 Qki Ubr5 Smg1 Alg13 Yap1 Foxf1 Dnaaf2 Tal1 Kat7 Folr1 Epb41l5 T Zfp949 Numb Ift57 Ptprb Alg5
Crb2 l4Jus28 Dnmt1 Dync2li1 Slc31a1 Kdm6a Ss18 Slc34a2 Ptpn12 Dap3 Mgat1 Wasl Rbl2 Kdm2a Tcof1 Cdh5 Nckap1 Dad1 Rapgef2 Mirc5 Rps6ka6 Scrib Sufu Bmp8b Aktip
Pkd2 Pdpk1 Pgp Supt20 Apc Arf4 Mbd4 Cd2bp2 Usp9x Pdgfra Dll1 Tjp1 Paxip1 Zfp568 Prkar1a Chd7 Cfc1 Lmo2 Txnrd1 Pkd1l1 Dph3 Rev3l Rnf111 Flrt3 nt
essam2 Lhx1 Kif3b Vrtn Rrn3 Pnpla6 Zfat Procr Fn1 Ilk Setd2 Arpc5 Elp1 Enpp2 Ift122 Huwe1 essa99j1 Wdr35 Invs Mpi Rfx3 Polg2 Ankrd11 Pten Ep300
essa1a Mdfi Hacd2 Ptk2 Ptk7 Ipmk Poglut1 Arnt Zeb2 Megf8 Ccnf Cep20 Bmp2 Mtor Pagr1a Tbx6 Furin Dlg3 Mesp1 Psmd4
